Organism: Danio rerio
Source: Gene Ontology annotations
Aspect: molecular function
Evidence codes: IBA biological aspect of ancestor; IEA electronic annotation

Genes annotated directly (2):
- msrab (methionine sulfoxide reductase Ab): enables, IEA; IBA
- msraa (methionine sulfoxide reductase Aa): enables, IEA; IBA

GO term: peptide-methionine (S)-S-oxide reductase activity
Catalysis of the reaction: L-methionyl-[protein] + [thioredoxin]-disulfide + H2O = L-methionyl-(S)-S-oxide-[protein] + [thioredoxin]-dithiol.
Identifier: GO:0008113
Synonyms: methionine sulfoxide (protein) reductase activity; peptide-methionine-(S)-S-oxide reductase activity; protein-methionine-S-oxide reductase activity
Parent terms: is a oxidoreductase activity, acting on a sulfur group of donors, disulfide as acceptor; is a catalytic activity, acting on a protein
